Organism: Homo sapiens
Source: Orphanet rare diseases and associated genes

Associated genes (1):
- BMP2 (bone morphogenetic protein 2): role in the phenotype, PMID:18812404 PMID:21671386

Disease: 20p12.3 microdeletion syndrome
20p12.3 microdeletion syndrome is a recently described syndrome characterized by Wolff-Parkinson-White syndrome, variable developmental delay and facial dysmorphism.
Identifier: ORPHA:261295
Parent terms: is a Partial deletion of the short arm of chromosome 20 syndrome
